Organism: Homo sapiens
Source: ChEA3 tissue library, urinary
Content: genes co-expressed with the factor in samples of this tissue

Co-expressed genes (300):
SHE, CAVIN2, TIE1, HHIP, S1PR1, FAM43A, GRAPL, ACVRL1, DIPK2B, GRAP, GIMAP1-GIMAP5, GASK1B, DYNLT5, BST1, CDH5, TNFSF18, FLI1, RP11-693N9.2, ARRB1, HECW2, ROBO4, GIMAP8, LYL1, MYCT1, ICAM2,
CLEC14A, ADAMTS18, VWFP1, TRPV2, ADGRL4, GIMAP6, ECSCR, SNRK, FAM124B, CALCRL, KDR, ARHGEF15, PDE2A, NOS3, FGD5, AC093616.4, PLXND1, SMAD1, ANKRD1, LRRC70, TNFSF4, CALHM5, CD93, MFNG, HSPG2,
BMP6, CEACAM21, VWF, THBS1, TDRD10, DYSF, SH3BP5, TMEM255B, HSD3BP5, ANGPT2, ITGA5, SEMA6B, RHOJ, CIMIP6, PEAR1, BMX, DLL4, SEC14L1, CSGALNACT1, LDB2, EFEMP1, CCDC85A, EDN1, CLEC1A, RPL23AP18,
ADCY4, ARHGAP31, STAB1, RPL23AP32, PECAM1, INKA2, PA2G4P4, LINC03124, FLT4, TSPAN11, PALMD, DISC1, HHEX, ART4, PREX1, RP11-550I24.3, ALG1L2, AFAP1L1, SNCA, ARMH1, RGS3, LRRC32, GNRHR, TRAV8-5, BCL6B,
CPO, STPG2, AC007283.4, CRIM1, PTPRB, EGFL7, RP11-322E11.6, FAM78A, RP5-875O13.7, SH2D3C, NLRP11, RP11-1223D19.1, LTBP2, RP11-755J8.1, CLDN5, HSD3BP4, SH2B3, VASH1, KCNN3, TMED11P, MLIP, RASIP1, CCM2L, GIMAP4, AC108938.5,
HYAL2, IL21R, F2R, ENPP7P10, CNRIP1, PLSCR4, RP11-815J4.6, RP11-553K23.2, MCAM, SUGT1P2, ESM1, ANKRD20A17P, TXNDC5, GRK5, CD34, TNFRSF10C, ENG, RPL7L1P1, FPGT-TNNI3K, CCDC148, SYNE3, ITGA10, SLC35F4, FREM3, AC096921.2,
CH17-385C13.2, SKINT1L, CD38, RP11-456N14.6, AC092798.2, LAMA4, GXYLT1P4, MMAA, ZNF860, FILIP1, PLGLB2, BLK, PRSS44P, RP11-435F17.3, ZNF80, SYT11, LYPD8, PRR29, STARD6, RMDN2, SLC6A17, GYPB, RP13-512J5.1, PPP1R16B, SLC9C2,
PRR13P1, KCNJ13, ERMAP, SH3TC1, GPR146, HLX, FTCDNL1, GYPE, CH17-478G19.2, CCRL2, CCNYL1, DIRAS3, SPAAR, CAV1, TM4SF18, GIMAP1, ESAM, TGFBR2, CYP2U1, XX-CR54.1, ZNF366, GNG11, NRP2, SLC19A3, SULF2,
APBB2, AC010980.2, RP11-494K3.2, RFTN1, GJA5, AC008280.3, HNRNPCP2, DNAAF4, APLN, PDE4DIPP4, ZP3RP, RP11-318K12.3, FAM184B, SIGLEC9, EXO5, MARCHF3, F2RL3, KIF9, RGPD4, FGF16, PPM1F, ADPRH, NT5C1B, RP11-641C17.3, TMSB4XP1,
RP11-353N4.5, RP11-429P3.2, KLHL5, RP5-1063M23.3, MMRN1, DPPA2P3, MPZ, FMO2, SEPTIN14P19, ANO2, ATP5F1AP10, ECE1, THSD1, RP11-568K15.1, ARSJ, GYPC, AMY1A, CATSPERT, CYP2AC1P, RP11-507M3.1, PCDH12, CNTNAP3P2, RPL32P9, RP11-576N17.2, NDUFAF4P3,
AC112198.1, FCRL3, SNCAIP, GBGT1, CDYL2, STON1-GTF2A1L, RP4-631H13.6, C3orf86P, SNAP23, BMS1P17, ABC14-864958H18.2, SRPX, AC073464.11, MSMP, RP11-15B24.5, EPS15P1, RP4-706A16.3, PGF, PLGLB1, DIRC3, C3orf85, AC007326.1, AC093642.5, TNNI3K, COL6A4P2,
SNRPCP3, CR1, RP11-335G20.7, FAM228A, MCTP1, CNTNAP3B, FBXO24, TLR4, RPL23AP17, RP11-894J14.5, ENPP7P2, TRIM58, AKT3, DUSP19, GIMAP2, RPL23AP34, PARVB, DHH, AC104304.4, RP11-495P10.10, LRRC7, CCDC188, DNAI4, VEPH1, LILRB4

Transcription factor: TAL1 (TAL bHLH transcription factor 1, erythroid differentiation factor)
